Organism: Homo sapiens
Source: Harmonizome dataset GO Biological Process Annotations 2025
Set type: biological process
Association: gene-biological process associations from curated gene annotations
Measurement: association by literature curation

Genes (10):
- BAG6 (BAG cochaperone 6)
- BLOC1S1 (biogenesis of lysosomal organelles complex 1 subunit 1)
- CREBBP (CREB binding lysine acetyltransferase)
- EP300 (EP300 lysine acetyltransferase)
- ESCO1 (establishment of sister chromatid cohesion N-acetyltransferase 1)
- KAT2A (lysine acetyltransferase 2A)
- KAT2B (lysine acetyltransferase 2B)
- KAT5 (lysine acetyltransferase 5)
- KAT7 (lysine acetyltransferase 7)
- SIRT1 (sirtuin 1)

Set: peptidyl-lysine acetylation
The acetylation of peptidyl-lysine. (Gene Ontology, GO_0018394)
Link: http://amigo.geneontology.org/amigo/term/GO:0018394
